negative regulation of smooth muscle cell-matrix adhesion
Sus scrofa, Gene Ontology annotations

Any process that stops, prevents, or reduces the frequency, rate or extent of smooth muscle cell-matrix adhesion.

Identifier: GO:2000098
Parent terms: is a negative regulation of cell-matrix adhesion; is a regulation of smooth muscle cell-matrix adhesion
Regulates: negatively regulates smooth muscle cell-matrix adhesion
Aspect: biological process
Evidence codes: IEA electronic annotation; ISS sequence or structural similarity

Genes annotated directly (2):
- SERPINE1 (serpin family E member 1): involved in, IEA
- APOD (apolipoprotein D): involved in, ISS
